# Mycobacterium Infections

Organism: Homo sapiens
Source: Harmonizome dataset HuGE Navigator Gene-Phenotype Associations
Set type: phenotype
Association: gene-phenotype associations by automated GWAS curation
Measurement: genetic association by text-mining

Genes (22):
CD1A CD1B CD1C CD1D CD1E CD209 CFTR CXCL8 IFNGR1 IFNGR2 IKBKG IL10 IL12B IL12RB1 IL18 IL1B PTX3 SLC11A1 STAT1 TLR4 TNF VDR
